Organism: Mus musculus
Source: Alliance of Genome Resources disease annotations
Evidence codes: IEA electronic annotation

Associated genes (5):
- Mmaa: implicated via orthology, IEA based on mmaa-1 (Cel)
- Mmab: implicated via orthology, IEA based on mmab-1 (Cel)
- Mcee (methylmalonyl CoA epimerase): implicated via orthology, IEA based on mce-1 (Cel)
- Mmut (methylmalonyl-Coenzyme A mutase): implicated via orthology, IEA based on mmcm-1 (Cel), mmut (Dre)
- Mmadhc: implicated via orthology, IEA based on MMADHC (Hsa)

Further genes annotated to more specific terms (7):
- Cd320 (CD320 antigen)
- Hcfc1 (host cell factor C1)
- Lmbrd1 (LMBR1 domain containing 1)
- Mmachc
- Mtr (5-methyltetrahydrofolate-homocysteine methyltransferase)
- Prdx1 (peroxiredoxin 1)
- Thap11 (THAP domain containing 11)

Disease: methylmalonic acidemia
An organic acidemia that involves an accumulation of methylmalonic acid in the blood.
Identifier: DOID:14749
Synonyms: isolated methylmalonic acidemia; methylmalonic aciduria; methylmalonicaciduria due to methylmalonic CoA mutase deficiency
Parent terms: is a organic acidemia
Child terms with annotated genes: methylmalonic aciduria due to methylmalonyl-CoA mutase deficiency (1); methylmalonic acidemia due to transcobalamin receptor defect (1); methylmalonic acidemia cblA type (1); methylmalonic acidemia cblB type (1); Methylmalonic Aciduria and Homocystinuria (7)
